microRNA set: Mycobacterium tuberculosis Infection
Species: Homo sapiens
Database: miEAA, HMDD precursor

microRNAs (13):
hsa-mir-132, hsa-mir-140, hsa-mir-146b, hsa-mir-150, hsa-mir-155, hsa-mir-193a, hsa-mir-206, hsa-mir-21, hsa-mir-27b, hsa-mir-296, hsa-mir-30a, hsa-mir-32, hsa-mir-485
